Organism: Homo sapiens
Source: Harmonizome dataset DisGeNET Gene-Phenotype Associations
Set type: phenotype
Association: gene-phenotype associations curated from genetic association studies
Measurement: genetic association by data aggregation from genome-wide association and other genetic association studies

Genes (9):
LIMK1, PIGH, GTF2I, GTF2IRD1, RFC2, CLIP2, TBL2, ELN, BAZ1B

Set: Overfriendliness
Link: https://www.disgenet.org/browser/0/1/0/C4022386
